OVCAR4 OVARY TenPx11
Homo sapiens, Enrichr library CCLE Proteomics 2020

Set type: proteins with high abundance in a cell line or tissue by mass spectrometry
Resource: https://portals.broadinstitute.org/ccle

Genes (343):
ABCA7 ABCD3 ABO ACAP1 ACHE ACTA2 ACTB ACTBL2 ADCK1 AFDN AFF3 AK4 AKAP4 ALCAM ALKBH7 ALPL ANKRD13C ANKRD30A ANKRD35 ANLN AP1B1 ARHGAP21 ARHGAP29 ARK2N ARLN
ARMC1 ASNS ATAD1 ATF4 ATG2A ATP5MC2 ATP8B3 ATRIP BAIAP2 BCL2L12 BET1 BTG3 C19orf33 C19orf44 C3 C6orf132 CALD1 CANX CAPZA2 CCDC117 CCDC57 CCDC6 CCN1 CCNA2 CCNY
CDC20 CDC42SE1 CDH6 CDKAL1 CELSR1 CEP164 CEP20 CEP350 CEP43 CETN2 CGNL1 CHCHD7 CLINT1 CLMB CLSPN CNN1 COL25A1 COL9A2 CP CPEB4 CPLANE1 CR1 CRYAB CSRP1 CSRP2
CSRP3 CYGB DCAF5 DCHS2 DDA1 DDX50 DEPDC5 DLD DNAH2 DNAJB2 DNMT1 DUSP22 ECE1 ECI2 EFHD1 EPB41L4A EPN1 EPS15L1 EPS8L1 EVI5L FADS3 FAM174A FAM241B FARS2 FBXO17
FER1L4 FGD1 FLNA FMNL3 FNIP1 FUT1 GABPB1 GBP2 GBP3 GCNT2 GFRA1 GK5 GLDC GPR155 GPT2 GRAMD2B GRPEL2 HACD2 HBG1 HEATR3 HENMT1 HERC3 HEXIM1 HHIPL2 HJURP
HKDC1 HM13 HMMR HOMER3 HOXA11 HSPA4 HSPA9 IFITM3 ING1 INHBE ISOC2 JPH2 KAZN KDM2A KDM3B KIAA0753 KIF4A KLB KNDC1 LAMA3 LAMP3 LDOC1 LMLN LMOD1 LNPEP
LONP2 LRCH2 LRRC14 LRRC53 LRRC8B LRRC8E LSS LYRM1 LYRM7 LZTS2 LZTS3 MAML2 MAN2A2 MAP7D3 MARK4 MASTL MCL1 MCOLN1 MEP1A MGLL MICALL1 MIGA1 MKLN1 MMS22L MOSPD2
MPHOSPH9 MT-CYB MTCL2 MTMR10 MUC16 MUCL3 MXRA7 NEUROD1 NEXN NIPA2 NIPAL1 NMNAT1 NPTX2 NSD1 NSDHL NSMCE4A OPHN1 ORM2 OSBPL11 PALM3 PALS1 PANK3 PARD6G PATJ PAX8
PDE1C PDK1 PDLIM7 PDXDC1 PDZD2 PEX1 PEX26 PEX6 PGK2 PGRMC1 PHACTR4 PID1 PKD1 PLCL2 PLEKHG3 PNKD POC1A PODXL PORCN POTEF PPP1R12C PPP1R15B PPP1R3A PPP4R3A PRKCSH
PROM1 PRR14 PTGS1 PXYLP1 RAB11FIP4 RAB13 RAB18 RAB2A RAB2B RAB43 RAB9A RAB9B RAD54B RANBP3 RASA2 RBIS RBL2 RBMS2 REEP5 RHBDD3 RHPN2 ROBO2 RTL1 SALL4 SCD5
SCG5 SEMA5B SGO2 SGPL1 SH2B1 SH2D5 SHCBP1 SHF SHKBP1 SIMC1 SKOR1 SLC17A5 SLC22A5 SLC25A14 SLC25A16 SLC26A2 SLC27A6 SLC29A3 SLC34A2 SLC35A2 SLC35B3 SLC38A1 SLC45A2 SLC45A4 SLC4A1AP
SLC4A2 SLC50A1 SLC8A1 SLFN13 SNAP47 SNAPC3 SNX16 SORCS2 SPDL1 SPECC1 SPON1 SPOPL SPRTN SPRYD7 SRPK2 SRPRA SRSF11 SST ST6GALNAC1 ST6GALNAC2 STOML1 STON2 STX10 STX4 SYT13
TAF1D TAGLN TBP TEX264 TIMM17B TMCC2 TMEM258 TMEM267 TMEM35A TMUB1 TNFAIP2 TNRC6A TPM2 TPM4 TRIM26 TRMT1L TRMU TRUB1 TSPOAP1 TXNIP UBTD2 USP33 USP53 USP54 VAMP4
VAMP7 VDAC2 VTCN1 VTI1A WASF2 WDR25 WDTC1 YBX2 YME1L1 ZBTB32 ZNF28 ZNF280D ZNF579 ZNF593 ZNF624 ZNF787 ZNF92 ZSCAN9
